SERTM1 (Homo sapiens): relations recorded in curated interaction databases

SERTM1 interacts with APP (BioGRID) [PMID 21832049]; CD53 (IntAct/BioGRID) [PMID 32296183]; CLDN7 (IntAct/BioGRID) [PMID 32296183]; EMP1 (IntAct/BioGRID) [PMID 32296183]; GJB1 (IntAct/BioGRID) [PMID 32296183]; GPR42 (IntAct/BioGRID) [PMID 32296183]; GPX8 (IntAct/BioGRID) [PMID 32296183]; KCNJ6 (IntAct/BioGRID) [PMID 32296183]; LHFPL5 (IntAct/BioGRID) [PMID 32296183]; LRRC4C (IntAct/BioGRID) [PMID 32296183]; MS4A4A (IntAct/BioGRID) [PMID 32296183]; MTIF3 (IntAct/BioGRID) [PMID 32296183]; SPACA1 (IntAct/BioGRID) [PMID 32296183]; TMEM19 (IntAct/BioGRID) [PMID 32296183].